hsa-miR-4454
Homo sapiens, Harmonizome dataset TargetScan Predicted Conserved microRNA Targets

Link: http://www.targetscan.org/cgi-bin/targetscan/vert_70/targetscan.cgi?mirg=hsa-miR-4454
Set type: microRNA
Association: target gene-microRNA associations predicted using conserved miRNA seed sequences
Measurement: association by computational motif search

Genes (7):
- ABCD1 (ATP binding cassette subfamily D member 1)
- CNKSR2 (connector enhancer of kinase suppressor of Ras 2)
- KATNIP (katanin interacting protein)
- XPR1 (xenotropic and polytropic retrovirus receptor 1)
- EGR3 (early growth response 3)
- KLHL18 (kelch like family member 18)
- SPARC (secreted protein acidic and cysteine rich)
